Organism: Mus musculus (genes given as human orthologs)
Source: Harmonizome dataset ChEA Transcription Factor Binding Site Profiles (part 2 of 2)
Set type: transcription factor binding site profile
Association: gene-transcription factor binding site profile associations from low-throughput or high-throughput transcription factor functional studies
Measurement: association by data aggregation

Genes, continued:
RPL6, GPA33, AKR1E2, ETFRF1, CPN1, PSMD13, EXOC5, TKFC, GNPNAT1, TARBP2, GALR3, C5orf52, ZNF560, RLN1, STK17B, ORC6, ATF5, MOS, NTAQ1, TRIM71, BCHE, CSTF2T, TMEM64, RBM38, ARL8A,
PPA2, MAGEB3, STMN2, TIMM9, SRSF6, SELENOI, KLF11, POMGNT1, TUBA1A, COX6C, ZNF174, MYG1, WARS2, GARS1, POLE4, TAF6L, S100A11, LRIG1, COA3, NCBP3, ZMYM1, ICAM1, RWDD3, CDC37, HDDC3,
PPP6R3, NUTF2, RAB9A, RCCD1, OGFOD2, FAR1, PIM3, ALDH2, YIPF2, LMNB1, PACRGL, L3HYPDH, DPP7, CTSL, DSG2, ANXA2, ETNK2, ATOX1, ZNF780A, UBR7, PRAMEF12, NOB1, IVD, RPS27, PALB2,
H1-3, CDYL2, AFF4, ROBO1, ATP9A, NAXE, RPP21, ZKSCAN1, FOXN2, UBIAD1, CTH, DNTTIP2, KCTD11, DNAJC11, H4C4, MIS12, CLPB, ORAI3, MPPE1, PHF21B, POFUT2, E2F4, LRCH4, H2BC12, FIGNL1,
TRIOBP, RARS1, SMIM7, DPH3, DHTKD1, TGDS, SMO, PRRC2C, TAF8, PLEKHA1, AKIP1, CMSS1, INF2, LAGE3, ERCC4, DDIT3, CHAC1, LAMP2, MTMR7, YAP1, NRROS, MELK, LURAP1L, LMAN2L, OGFR,
FBXO48, PSMD6, CFAP20, EFCAB11, C22orf15, CENPP, NANS, SLC12A4, SETD5, XPA, RANBP10, FSTL1, COMMD8, SLC9A8, PGD, PLRG1, LANCL2, ZNG1A, TXNDC9, RPL13A, NXF1, FAM204A, MECP2, ZNF519, DOCK5,
MPIG6B, DENR, CASP9, ZRSR2, LSG1, TACC2, LEMD1, ID2, ANK3, ZMYM2, PARP9, MINK1, ACSL5, WDR18, H4C6, STK3, FADD, IER5, SEC16A, SELENOH, MRPL15, PDLIM1, ICOSLG, PTPMT1, PFDN1,
DENND1A, TMEM186, RPP25L, SPTBN4, CIAPIN1, COQ8A, TIMM22, NAA25, AZIN1, CACUL1, HSPE1, CEP85, PEX7, FOXO1, ZZZ3, GFPT2, PPP1R2, EPS8, NECTIN2, TNFSF13, TBC1D8B, HNRNPD, RRN3, ADAT1, YJU2,
MISO1, PLCXD1, SINHCAF, DALRD3, TAF13, ETAA1, AKR1B1, MAP2K7, ARFIP2, NUP160, TRIP10, ATPAF1, LY6G6E, ZDHHC6, CORO1C, AKIRIN2, AHCY, RETSAT, CRMP1, DARS2, BCL2L11, RBMX, ZCCHC8, RALY, TPRA1,
MAPK7, TMEM208, COMMD6, PIAS3, PARN, AMPH, NLGN2, H2AC6, USP22, HDIP1, KPNB1, CARMIL2, SLC35F2, CHLSN, PRPS1, SUFU, NOP14, ANKFY1, PNRC1, DSE, NUDT8, FOXN4, GOLM1, H2AX, MED27,
EXOSC5, IFI30, SLC12A2, SEC11A, ABI1, PI4K2B, KHDC3L, NQO2, MCAT, SUMO3, ACTN2, KANK3, MCL1, MTVR2, SIRT1, CCNB2, NASP, IGFBP3, XPO1, SPATA17, MPV17L, HYCC1, TRMT10A, UMPS, B3GLCT,
NT5C3B, XPO6, ACOT9, TDH, TBL3, FBXL14, KDM5C, ZMAT3, SKP2, WDR4, H1-5, SLC38A10, SLC35F6, RABGAP1, PDPN, TRAPPC6B, STRA13, FLNB, DACT2, RCC2, IARS2, NUDT2, LRCH3, DIDO1, TPD52L2,
PEX14, TYMS, TMEM106A, INTS11, HSD17B8, TMEM242, TMED8, RBM42, IGF2BP2, PA2G4, PTPA, RBBP9, FUCA1, PLCB4, INTS5, BUB1B, ACAD11, RFWD3, IFITM1, PRSS38, SCO1, TCP1, KCTD10, TOR4A, SLC25A38,
RCHY1, HSPA8, TXN2, SERINC3, OAT, RPA1, DYNLL1, EXOSC6, SNX16, DR1, MTFMT, RNF8, CCSER2, LIG4, KIF1B, CDK9, NSUN4, RASSF7, PIGP, WASHC3, CKLF, SNRPD1, PIP4P1, SPP1, NARS2,
ASF1A, NRAS, PPID, ZFYVE26, PARP2, TBCA, KHNYN, PHETA2, UROS, ELF1, PIGW, MTPN, NGDN, TYW2, DDX17, ZNF235, SMYD3, RAB19, KIF20A, TERT, IRF2BP1, LMNB2, FNBP1L, ELP2, ENO1,
WSB1, RPA3, SLC25A32, POGLUT3, NAT14, KIAA1328, CBR1, SEC23B, GLUL, COL18A1, TNFRSF21, IVNS1ABP, ZNF112, CYP20A1, KLF16, WASF1, ZNF263, FAM234A, PUS3, ARMC10, CRIP1, IGFBP7, ADARB1, FCHO2, NOM1,
DCP1B, GGA2, DGLUCY, CALU, LRRC61, KAT6B, HUNK, CNN3, SLF2, UTP3, REV3L, GPD2, CST3, UBQLN2, ELAVL3, NUP93, CHAF1B, ANAPC4, STIMATE, SPOP, H4C16, RCN1, SSR3, KNOP1, PPP2R5A,
CENPE, BRWD1, KRAS, NDUFV1, CD24, LLPH, NRM, DHFR, RFESD, SOCS3, ERN1, TOR1AIP1, FUNDC1, NOC3L, TTC39B, ZSCAN10, AGTRAP, WDCP, TUBB, ESCO1, PRDX4, PARVB, CISD2, RPL3, SALL1,
NCOA2, SNRPD2, ZNF513, SNRPD3, CSTF2, ZNF18, MB21D2, SNUPN, UTP14C, AFG3L1P, CHCHD2, EPHA4, RPL26, OTUB1, WDFY2, HSP90AB1, MICU2, FBXL19, FASTKD3, LGTN, TNIP2, GABARAPL2, RPL4, TEDC2, RNF122,
INO80, AHCYL1, ATL2, PIP5K1C, TFB2M, AZI2, SHMT1, RPS15A, NKAIN2, CLK3, GCDH, FNDC3A, PDCD2, SYCE2, THOC3, SLC25A11, YWHAE, CEP152, METTL1, SNRNP25, CLYBL, KIFBP, MPHOSPH10, SLC30A2, CREG1,
LEFTY2, SFXN5, COMMD10, DAP3, JPT1, NODAL, TRIM8, EIF1, PTTG1IP, C8orf76, GPBP1, ZDHHC20, SLC25A27, UBAP1, IL7, TMEM165, JARID2, GTF3C1, TBC1D19, CYC1, MAP7D1, MRPL34, KCNAB2, MCMBP, TPGS1,
RIGI, ABCE1, MRPL22, PISD, ZFP90, IGSF9B, PPME1, SPIN4, NME4, ATP5PB, DAZAP1, WASF3, PAQR3, NUP54, VPS53, TULP3, PEX6, ZBTB2, SLC25A3, FNDC11, DCTPP1, C1orf159, AARS2, RPL7A, NAPB,
C6orf120, TCFL5, ASB13, GPRC5C, NDOR1, PPP1R14B, MAP4K4, RBM15, PDK1, CMTM6, TWSG1, CTNNB1, MPP1, EFNA4, RHOBTB2, MRPS18A, TMEM79, RALGAPB, DHX30, GTPBP10, SPRED1, GOT2, SKAP2, MCM2, DGCR2,
PLA2G4E, DCLK2, ECT2, NCDN, DZIP3, SMC1B, HAUS1, PMAIP1, LRFN4, CD164, KPNA4, OGT, AKTIP, NPRL3, MED11, MIER1, CNKSR3, MMS19, SZRD1, KIF15, HIF1A, LPIN1, MICOS13, SEPHS2, ZNF689,
INPP5F, FASN, KDSR, NIFK, ATP1B1, CAPN10, MZT2A, GAR1, CDIPT, GLIPR2, RFT1, MNT, SUCLG1, TMEM17, DLST, ILF3, NT5DC1, SLC18A1, GCFC2, NUP62, TMEM184C, SURF1, WBP4, DENND3, AMBRA1,
TSLIG3C, PPP1R3C, PPCS, TMEM161B, H2BC6, PPHLN1, XRCC5, LAMB1, DDB2, UCP2, MMADHC, B2M, DNAJC7, CCND1, INHBB, KATNA1, PROS1, APRT, KMT5B, PRPF18, USP15, MYDGF, LSM11, ELL, SSR1,
CDC25C, OTUD7B, H4C2, CLNS1A, GATB, KDM8, CABYR, POLR1E, SALL4, ARRDC2, DYNLT2B, BPHL, AP4S1, SCPEP1, PGAP3, B4GALT6, CENPS, NRF1, RAD54L2, TIMMDC1, EZR, TM9SF2, CCNA2, NT5DC3, CWF19L1,
HPS6, IDH3A, CTSZ, RPN1, MSL3, SLC6A9, ZNF692, PRPF31, MTUS1, MAD2L1BP, EEFSEC, SNX2, YIPF6, CLIC4, RPL29, RAB10, DUSP19, TSR2, BOC, PTCD1, HMGCR, ATG14, ZNF394, NCAPH2, COPS2,
DHODH, LEFTY1, SPINT2, PLEKHF1, RPS16, TBCC, SERINC1, TCF3, DDX42, SEC22A, IRAG2, CYP51A1, F8A1, ARL8B, APEX2, RTRAF, UQCR10, IGFBP2, ANAPC11, TP53, KCTD18, MYL6, ACSS2, VASH2, WDR24,
KLF10, SHARPIN, ACER3, NACA, VAT1, ODF2L, CTXN1, PHTF1, CLUH, CNTLN, BUD23, EXOG, RPS5, METTL26, ACVR1B, HNRNPH1, ARRDC4, ZSWIM4, ITGA5, KNSTRN, PRIM1, UBC, SNRNP35, MAP2K1, ANAPC5,
SELENOW, NCAPD3, INSIG1, GNPDA1, EIF2S1, HDAC1, TRIR, VCP, KLHL27, TSR3, MAD2L2, PRNP, TBC1D9B, SOHLH2, NEMP2, CWC15, ZFP36L1, RPL27A, HARBI1, ALDH16A1, PIP5K1B, TSPAN3, CROT, PPWD1, OPA1,
MRPS2, ANO6, CS, TRAPPC3, GCA, GPATCH4, LSR, PDPK1, DDOST, DHX32, SET, PACSIN3, ECI2, NIPA1, MAP1S, UQCRQ, ATP5F1D, MRNIP, SNRPC, TRUB2, NLN, FRMD8, VPS45, WRAP53, FANCM,
SWI5, HSD17B14, CELSR3, PMPCA, ARC, ZCCHC4, STAT6, MAPRE2, PHIP, H2AC20, APBB2, NUDT16, FAM185A, GLMP, PCGF2, POC5, GAPVD1, DSCR8, CCNY, KAT2A, WDR13, NFYC, IL17RD, REEP5, CPNE3,
CEP55, CYB5R2, APBB1, PLIN2, F2, RDH13, FRMD5, SLC17A9, UBE2D1, MRPL24, TMX2, ASF1B, RBBP5, VPS18, TNFRSF10B, PCOLCE, EPHX1, POLR3B, LACTB2, RBBP7, ZNF180, FASTKD2, TSSC4, ZNF397, DNAJB12,
MIF, GORASP1, NOTCH4, ZIK1, SLC7A1, TERF1, FKBP11, TMEM131L, CLDN5, LUZP1, CHD1L, ABHD5, SWAP70, TM9SF1, SENP6, DFFB, ZC3H7B, MRPS33, AMACR, DTYMK, ANXA6, ARL4D, TARS2, ZBTB6, HMG20A,
SESN2, EDEM3, FAF2, B3GALT6, PTCD3, WDR86, TOMM34, CHM, CIAO2A, EPB41L1, A4GALT, PDIA3, EIF6, EFR3A, MRPL36, NDUFA8, USP21, PSMB5, COLGALT1, BCLAF1, PAGR1, DGAT2, MAP4K3, SLC25A5, LENG8,
GJC1, KIF13B, AIFM1, COX7B, CFDP1, CHMP5, LLGL1, MAFF, PSMA2, LDOC1, ELMOD2, SEL1L, TEFM, RRM2B, TATDN1, MKLN1, LAMC1, TRAP1, SPRY2, C11orf68, LIPT1, SPATA6, TUBG1, MACROH2A2, PSMG1,
WDR6, COX11, CCNDBP1, RPS11, NGRN, ATE1, MATN2, RPS27L, CR1L, ING1, PEAK1, CNTF, DTD1, CHMP2A, MRPL40, SMIM15, GNG5, BABAM1, BRD7, THTPA, MCTS2, ZNF208, MRPL35, RNPEP, CSRP2,
NSD1, AIMP1, PTCH1, MRPL10, SNAPC3, PPP1R14A, TMEM59, BORCS5, STARD3NL, CFAP20DC, ALG1, CEBPB, DRC8, CERT1, SP2, TSLIG3B, TIGAR, BABAM2, DAAM1, PML, EFNA1, TMEM143, PDGFA, PRKAR2B, PTBP1,
TTC32, LYRM1, EXOC6, RBM45, ALMS1, GHITM, MED21, STAC2, ITM2C, SLC44A2, GCC1, ANKRD26, ZC3H11A, RAE1, NHEJ1, TEAD4, CAND2, COMMD3, PAPOLA, ATP5MC2, UBXN6, ZNF444, GTF3C5, PNPLA6, RGMB,
METTL15, FXR1, PAWR, CDT1, GALNT11, PSMA7, BICD2, MRPL38, NFE2L2, DDIT4, GNB1, AASDHPPT, CPPED1, HEBP2, RHOT1, ATP5MG, BTBD6, SNX27, RFX7, ATRX, SRRM1, SDC4, DDIAS, MTFR2, KLHDC1,
CFAP68, PCLAF, COMMD1, ADPRS, PGM2, SNAP29, TMEM185B, USP46, TMUB2, C11orf65, OVCA2, LOC646862, ENAH, ZNF770, PIM1, RCL1, CYB5R1, TXNL4A, R3HCC1L, HBEGF, PMM1, SRI, MAZ, ABCB6, FPGS,
LDLR, PCNT, EIF5B, CYBC1, N4BP2, ITPK1, KRCC1, SUCLG2, EPHX2, ATG2A, LARS1, DPPA4, EMB, DDX51, DDX5, SLC6A7, PIK3R1, NADSYN1, SQSTM1, PICK1, INCA1, PTPN2, TICAM2, NPTX2, LXN,
CASP2, NHLRC1, ACRBP, NLE1, RAC1, NDUFV3, KDELR1, SPRYD4, SMG9, ATF4, PSAT1, RPL39, RPS17, NOP16, MYO1E, SDCBP, MRPL19, TNRC6A, PNN, GCNT1, TMEM69, TIMM17A, MYO1B, SLC25A46, PLTP,
TIMM50, NINL, SMC4, CSGALNACT2, SYT9, EBP, TIMM10, TMEM39B, PKMYT1, EIF3I, ZNF408, TOR2A, GJB4, ATP6V1F, PDXP, RIC8B, PMS1, EPS15L1, FOXH1, SLC29A1, ARGLU1, USP3, THG1L, SOD2, ECHDC2,
IGF2BP1, EIF2B4, ADRM1, SDHB, BAK1, NELFCD, RPS6, TOM1, IFNAR2, RNASEH2C, XXYLT1, SH3BP2, PDZD4, TFPI, FKBP3, ZNF2, TRIM39, VTI1B, OPLAH, LAP3, IFFO1, STK16, ORC4, CHRNA9, GMPS,
THAP3, COX19, PCGF6, ABCC1, MAPK4, DEPDC7, DIAPH1, SRP68, RGP1, MAP6D1, PIGK, H3C11, RNF135, TUBGCP4, SSNA1, TMEM14C, HERPUD1, DCUN1D2, PEX10, POU4F2, TUBA1C, FZD7, TRA2B, CZIB, C19orf47,
JRK, MRPS31, FN1, ATG12, VCPIP1, NPC2, TMEM9, TMEM125, KLF9, APOBEC1, MAP4, KANSL3, ZNRD2, RPL36A, ALG11, AHDC1, TFB1M, ZNF638, SF3B5, FAM174C, THNSL1, QTRT1, SPCS2, MDFIC, UBA1,
FSCN1, PKD1, LDHD, CUL7, UBE2V1, PSMD11, GALC, EYA3, KLC1, GNL3, PGRMC1, PFN1, RPL8, PSMD9, SGTA, SENP8, TGOLN2, GTF2F2, C1orf50, GUSB, NDUFS3, JAM3, JTB, ALDH3A2, FOS,
ARPC4, DIXDC1, RRP1B, RABEPK, WRNIP1, C11orf52, ROGDI, INTS6, TRO, CSF2RA, C5orf22, OXLD1, ARV1, PKLR, ATG101, STYX, ARHGAP39, MORC1, EXT2, BTAF1, RBM5, URI1, KANK4, DDX39A, SMAD1,
OXA1L, C1orf54, SHCBP1, ROBO4, ALKBH7, TNRC6C, CCT6A, UNC119B, AP2A1, COX7A2, SCNM1, PCBD2, BPNT2, STAT2, PRDM2, TMEM219, SSR2, KCNAB3, HAP1, WEE1, CBS, PCMTD2, SLBP, DEF8, PRDM5,
ZSCAN21, EIF4EBP1, POR, GSS, EIF3K, PATJ, GRIN2D, HROB, RAB11FIP1, UQCRB, ETFB, TRIAP1, CAPRIN1, SLC7A5, PAFAH1B3, TRNT1, RDH11, FBXL6, PJA1, PPRC1, RRAS2, TNS3, TIMCC, RPLP1, GTF2B,
BRF1, SRP9, PSMB1, SMC2, MRPL28, PLEKHG5, DPH6, HNRNPK, LRPAP1, SLC16A3, RUMY1, RMDN2, TEX264, MPLKIP, RAB1B, HSD17B12, QSOX2, ELK4, SREBF1, ADAM23, DDRGK1, FOXRED1, TYW3, NRIP1, C19orf12,
HMOX1, RPSA, NME3, METAP1, SGSM3, SAT1, DENND6B, FAM219B, DEK, ATP6V1E1, PPIF, BAMBI, ATP6V0C, HUS1, SKIC8, RIBC1, NDUFC1, PLA2G6, EXOSC4, EXOSC10, RPL7L1, COX18, DPPA2, GBE1, WDR77,
ID3, COQ10A, JMJD6, UCKL1, TMED4, EIF3E, FKRP, TMEM126B, PUM2, TUBA4A, TRMU, HAUS4, UPF3B, PLEKHB2, ETFBKMT, TAFAZZIN, GOLGA3, DCK, RBFA, MVP, SIKE1, CIRBP, HAUS6, MTFR1, HDAC10,
SDAD1, COX5A, TAGLN3, STX17, RNH1, NKX3-1, SERP1, PPP2CB, RPS2, PRXL2A, CD81, PSTK, ACTB, POLR3G, POLR3K, SLC39A7, SLC30A6, ZNF260, RNMT, MYL12A, MEX3D, NHP2, USP10, TRIM52, TMEM101,
C1orf53, MLH3, ACYP1, ATXN7, RPL7, GMFB, KIF13A, SRPRB, TBC1D25, MED8, SCML2, HYKK, KDM3B, XPO4, TRIM27, KLHL21, SPRED2, ATAD5, NWD1, MPHOSPH9, PPP1R3F, ST8SIA1, TET2, CCAR1, DHX35,
PSMB7, DLC1, ANKRD46, RGS9BP, SLC12A7, RMP64, CLPP, PSPC1, TSFM, QRICH1, RAN, BCAP31, PITRM1, ATP6V1C1, PPP2R2A, TBC1D9, STOML1, LRR1, ADAR, FOXO4, PIN4, TRMT10C, PITPNC1, NPHP4, CARM1,
OTUD6B, ZNF277, PDRG1, CUX1, KGD4, TSR1, RASL11A, PPP2R5C, DCP1A, PWP1, TNPO1, POLR2E, CALHM6, BBS2, CCDC85A, HNRNPAB, GULP1, BORCS7, PSMD5, CHTF18, IDH3G, KBTBD3, UBE2E1, DENND2B, FDXR,
RASSF1, NEDD4, S1PR2, BLOC1S3, DYM, CHCHD7, NUP133, EWSR1, EIF4E2, ATP5MF, ECE1, STEAP3, ADGRE5, TUBB6, KIF3B, IFRD1, CKAP2L, DDX28, LMAN2, MSH4, GEN1, GOLPH3, PLPP2, SRM, H6PD,
PKN2, EAF2, GK5, RTCA, REXO2, KCTD12, GJA1, ZSCAN22, N4BP3, PDE12, SLC4A7, C1orf35, HSPBAP1, GATAD1, ARHGAP11A, UXT, HM13, PAM16, RYR1, RAD52, DUT, SLC26A2, DHRS13, RIMS2, PPP2R3C,
ING4, AFG1L, KIF18A, TMEM134, KDM5B, CERS5, NOP56, H4C8, SNX1, JUND, DYNLL2, RMI1, FCSK, CCDC125, SEPSECS, SEC24A, SNX30, NFKBIA, PIGY, PGAP6, IRF1, SIGMAR1, NEK6, TMEM115, CRTAC1,
CAVIN1, SAMHD1, PNPLA3, ERP44, ACKR3, PRPF40A, NSF, PDLIM7, ID1, LEPROT, RNASEH2B, SPN, MDM4, ABHD4, MAPKAPK3, NARS1, PSMD1, VRK1, PAFAH1B1, CSNK1D, RHEBL1, AIMP2, VARS2, PSMA1, ERMP1,
TMEM47, UBXN4, PUM1, ZNF76, IRGM, ATP6V0B, IDH2, KIAA2013, HDAC11, UQCR11, TRAPPC6A, CBX2, FZD5, CELF1, ELP5, PHRF1, ACP6, PRKAA1, H2AC15, UBL3, MCTS1, ESPL1, TPX2, OSBPL8, C1orf56,
MINDY1, TBC1D23, PSMA5, FAAP24, MRPL30, ANXA11, MUS81, GEMIN6, BANP, FDX1, RPS8, GRHPR, ZGPAT, LRP11, PPP1R27, HFM1, NCBP1, NAA10, JPT2, SLC25A12, MBOAT2, TCOF1, CCDC32, POLB, ATG4C,
LRRCC1, SGO1, RAB5A, PRMT8, SLC41A1, MAN2C1, NDUFB3, DPYS, AMZ2, ZBTB14, AGO2, DNAJB1, FBLN1, PIK3CB, ANGPTL4, ANP32E, SP3, DNAJC27, ACO2, NR0B1, IFT46, AMDHD2, EMG1, CTBP1, CHCHD1,
ZKSCAN8, SDHAF4, CKAP2, OMA1, EPCAM, BRMS1L, MIPEP, METTL8, CFAP74, DAZAP2, TMEM62, NOL6, ZFR, PLEKHB1, NUDT6, PAK2, ATP5F1A, NOP58, EZH2, TRUB1, ATP5F1B, ZNHIT2, GNB2, IAH1, KANK2,
YBEY, DCAF7, MTMR14, RPAP2, NIBAN3, SLC25A26, OXSM, HBP1, HASPIN, MPHOSPH6, TEAD2, NUDT13, UNC119, POLA1, LYRM7, EEF2KMT, NSDHL, RPS3A, PPP2CA, GPKOW, GRWD1, CFAP100, IMP4, SNRPA1, RNF17,
CCDC12, LMF1, MYH9, C16orf95, NDUFB8, VHL, CXorf38, H2BC14, ALKBH2, NOLC1, MIX23, DHCR24, SLC43A2, ZBTB48, SCD5, CRCP, CALCOCO2, BRIP1, PEF1, MYLIP, VIM, MTIF3, C2CD5, PRMT2, CALHM5,
EIF4A1, TAPBPL, ZNF106, CCDC93, DIABLO, GBX2, FTO, EDC4, SLC9B1, TXNIP, KAT7, DOCK6, KLC2, SLC20A2, C2CD4B, C1QBP, FTL, REX1BD, MBIP, CRYZL1, CUEDC2, AKR1A1, HCFC1, NAA38, MRPS12,
NEIL3, BACH1, GIT2, COMMD7, RPL21, P2RX7, EIF4B, DDX47, BLOC1S6, EHD2, NABP1, MPND, HACE1, TPM3, AFG2A, PRODH, POGLUT1, MSMO1, RTKN2, DCLRE1A, PYCR3, ZKSCAN3, FBXO15, HES1, ULK1,
SMDT1, WDR48, PI4KA, PARS2, PITX2, ST14, ZFP37, NCEH1, FNIP1, MEPCE, TENT5B, GSR, MUL1, MRPS22, UQCRH, PNO1, ATP1B2, DGKE, POLR1C, POLH, ABTB1, BLVRB, BAZ2A, DPP8, APOE,
CDKN1A, URM1, VMA12, WDR26, MTREX, S100A13, SMC5, RPN2, CDC42EP5, CDC45, PPM1J, ORC1, PRP4K, FNTB, BPNT1, FBXW8, DCPS, E2F5, DEPDC1B, CPSF2, FOXD3, SLC1A5, KANSL1L, SELENOS, TMEM50A,
SMTNL2, WASF2, GLDC, SPC24, CAT, GPN2, ADK, PDCD6, NTMT1, UBE4A, SLC30A1, RPP40, PRMT1, ANKS3, KIAA1191, HBS1L, NUP35, FAM133B, SH3BGRL3, DUSP12, CYRIB, LMNA, PRPF19, WRN, D2HGDH,
ACBD6, ZC3H18, CHCHD10, GTPBP3, WWTR1, RNF2, NDST2, NHERF1, PERP, BNIP3, ETV5, TMEM168, SLC3A2, CHCHD4, TFCP2L1, LENG1, SLC31A2, IMPA1, COXFA4, BORA, SHQ1, MRPS23, HMGN2, FLNA, SNRPE,
ANKZF1, DDX59, RPF2, PEX19, CDKL2, FRS2, IER5L, OARD1, HSP90AA1, YBX3, TRIT1, IRF2BPL, SBNO2, UBXN1, RIPK3, SCFD1, SNRPN, POLR1F, NBN, MIER2, MTR, TMED1, PMF1, COX8A, AEN,
COPS3, BRD2, EMC8, PKM, GINS2, CRLF3, C2orf42, ARHGEF2, WDR35, ARPC5, MYL4, RIOK2, TAF10, PCSK7, RASL11B, IQGAP1, ZNF787, SLC35C1, ALDOA, CPSF3, NDUFB7, LIN28A, RGS12, PRDM4, SLC25A40,
TRIM56, GMNN, HNRNPDL, TUBB3, KCNC3, FHIP1B, RRAGA, C5orf15, TTYH2, ATP5PO, LAPTM4B, TAF6, MRPS14, COIL, PTDSS1, FJX1, PLP2, SLC35B3, PPP6C, ZNF146, RAD9A, RESF1, TBC1D31, TNFRSF12A, CALM1,
PFDN6, TK2, EEF1B2, TMUB1, KRIT1, SOX12, BCL7B, ZBTB1, SMIM8, ZFAND1, DLGAP5, CD151, DDI2, FLRT3, ANGEL1, KLF5, PSRC1, ATF2, C12orf43, MOB3B, MAN2B1, WDR38, RAB23, TOR1A, ZNF687,
RMDN3, CDH3, MXI1, AK3, YIPF4, L3MBTL2, SLX4IP, MRPS11, HES3, MPG, CAPZB, SON, ODC1, SEPTIN3, ANKRD39, ARHGAP19, GET3, MORF4L1, BCLAF3, TGS1, ELOVL6, CCP110, RND3, SFRP2, STUB1

Set: E2F1-18555785-MESC-mouse
Study: PMID:18555785
